Disease: alcoholic liver cirrhosis
Species: Rattus norvegicus
Database: Alliance of Genome Resources disease annotations
Description: FIBROSIS of the hepatic parenchyma due to chronic excess ALCOHOL DRINKING.
Identifier: DOID:14018
Synonyms: Alcoholic Cirrhosis; alcoholic cirrhosis of liver; alcoholic hepatic cirrhosis; Laennec's cirrhosis; Laennec's cirrhosis, alcoholic; portal cirrhosis
Parent terms: is a alcohol-associated liver disease; is a liver cirrhosis
Evidence codes: IDA direct assay; IEA electronic annotation; IEP expression pattern; IMP mutant phenotype

Associated genes (29):
- Actg2 (actin gamma 2, smooth muscle): marker, IEP PMID:28320086
- Aldh2 (aldehyde dehydrogenase 2 family member): implicated via orthology, IEA based on ALDH2 (Hsa)
- C3 (complement C3): marker via orthology, IEA based on C3 (Hsa)
- Cnp (2',3'-cyclic nucleotide 3' phosphodiesterase): marker via orthology, IEA based on CNP (Hsa)
- Crp (C-reactive protein): marker via orthology, IEA based on CRP (Hsa)
- Cyp2e1 (cytochrome P450, family 2, subfamily e, polypeptide 1): implicated via orthology, IEA based on CYP2E1 (Hsa)
- Ddr1 (discoidin domain receptor tyrosine kinase 1): marker via orthology, IEA based on DDR1 (Hsa)
- Ddr2 (discoidin domain receptor tyrosine kinase 2): marker, IEP PMID:21199726 | implicated, IMP PMID:23409069
- Fabp2 (fatty acid binding protein 2): implicated via orthology, IEA based on FABP2 (Hsa)
- Gabrg2 (gamma-aminobutyric acid type A receptor subunit gamma 2): implicated via orthology, IEA based on GABRG2 (Hsa)
- Il18bp (interleukin 18 binding protein): marker via orthology, IEA based on IL18BP (Hsa)
- Il6 (interleukin 6): marker, IEP PMID:28320086 | marker via orthology, IEA based on IL6 (Hsa)
- Jak2 (Janus kinase 2): marker via orthology, IEA based on JAK2 (Hsa)
- Lep (leptin): implicated via orthology, IEA based on LEP (Hsa) | implicated, IDA PMID:29912265
- Mir122 (microRNA 122): marker via orthology, IEA based on MIR122 (Hsa)
- Mmp13 (matrix metallopeptidase 13): marker, IEP PMID:16286264
- Mthfr (methylenetetrahydrofolate reductase): implicated via orthology, IEA based on MTHFR (Hsa)
- Nr1d1 (nuclear receptor subfamily 1, group D, member 1): marker via orthology, IEA based on NR1D1 (Hsa)
- Plau (plasminogen activator, urokinase): implicated, IDA PMID:19615318
- Serpine1 (serpin family E member 1): implicated via orthology, IEA based on SERPINE1 (Hsa)
- Serpinf1 (serpin family F member 1): marker via orthology, IEA based on SERPINF1 (Hsa)
- Smad3 (SMAD family member 3): marker, IEP PMID:18180699
- Sod2 (superoxide dismutase 2): implicated via orthology, IEA based on SOD2 (Hsa)
- Tg (thyroglobulin): implicated via orthology, IEA based on TG (Hsa)
- Tgfb1 (transforming growth factor, beta 1): marker, IEP PMID:28320086
- Tlr2 (toll-like receptor 2): marker via orthology, IEA based on TLR2 (Hsa)
- Tlr4 (toll-like receptor 4): marker via orthology, IEA based on TLR4 (Hsa)
- Tlr9 (toll-like receptor 9): marker via orthology, IEA based on TLR9 (Hsa)
- Vwf (von Willebrand factor): marker via orthology, IEA based on VWF (Hsa)
